HS604T
Homo sapiens, Harmonizome dataset CCLE Cell Line Gene Mutation Profiles

disease: lymphoma; Hodgkins disease (Cell Line Ontology, CLO_0004018)

Set type: cell line
Association: gene-cell line associations by mutation of gene in cell line
Measurement: gene mutation by hybrid capture sequencing

Genes (70):
ACACB, ADAM17, ADAM28, ADGRG4, AKAP12, ARID1A, ASPH, BAK1, BMP4, CACNB2, CDK11B, CHD1, CLTCL1, CREBBP, CXCL12, DACH1, DNAH8, DYRK1A, EGFR, EIF4G1, EPHA6, EPHB6, ERBB3, ETV1, FLI1,
FMN2, FNBP1, GRIA3, GUCY2C, HERC2, HIF1A, HNF1A, HSP90B1, ILK, ITPR2, KAT6B, KDM6A, KIAA1549, KLK7, MAF, MAML3, MAP3K1, MAP3K14, MAP3K5, MAPKAPK3, MCM3AP-AS1, NCAM1, NFIA, NLRP3, NPR1,
NR1H2, PAX3, PGGT1B, PGR, PIK3C3, PLK2, PRKCA, PRKDC, RECQL4, RPS6KL1, SLC6A8, STAR, STK31, TMEM123, TP63, TRIM33, TSC2, TTBK1, TTN, VEGFC
